Organism: Saccharomyces cerevisiae S288C
Source: Gene Ontology annotations
Aspect: biological process
Evidence codes: IMP mutant phenotype

Genes annotated directly (1):
- GPG1 (Gpg1p): acts upstream of or within, IMP PMID:19129493

GO term: negative regulation of amyloid fibril formation
Any process that stops, prevents or reduces the frequency, rate or extent of amyloid fibril formation.
Identifier: GO:1905907
Synonyms: down regulation of amyloid fibril formation; down-regulation of amyloid fibril formation; downregulation of amyloid fibril formation
Parent terms: is a negative regulation of protein metabolic process; is a negative regulation of supramolecular fiber organization; is a regulation of amyloid fibril formation
Regulates: negatively regulates amyloid fibril formation
